Curated Gene Ontology annotations of one organism
Evidence codes: IDA direct assay

D-mannose binding (molecular function, GO:0005537)
- C0HK81 (Lectin): enables, IDA PMID:26464029

calcium ion binding (molecular function, GO:0005509)
- C0HK81: enables, IDA PMID:26464029

manganese ion binding (molecular function, GO:0030145)
- C0HK81: enables, IDA PMID:26464029

Organism: Macropsychanthus comosus
